# replicative senescence

Organism: Rattus norvegicus
Source: Gene Ontology annotations
Aspect: biological process
Evidence codes: IEA electronic annotation; ISO sequence orthology; ISS sequence or structural similarity

The process by which normal somatic cells reach an irreversible stage of cell cycle arrest following multiple rounds of replication; this end stage is associated with marked changes in gene expression and function. This is a natural barrier to unlimited proliferation of somatic cells, and is believed to be contolled by telomere shortening.

Genes annotated directly (9):
- Tp53 (tumor protein p53): involved in, ISO
- Ctc1 (CST telomere replication complex component 1): acts upstream of or within, ISO
- Cdkn2a (cyclin-dependent kinase inhibitor 2A): involved in, ISO
- Mme (membrane metallo-endopeptidase): involved in, ISS; IEA; ISO
- Atm (ATM serine/threonine kinase): involved in, ISO
- Serpine1 (serpin family E member 1): involved in, ISS; ISO
- Pla2r1 (phospholipase A2 receptor 1): involved in, ISS; IEA; ISO
- Ercc1 (ERCC excision repair 1, endonuclease non-catalytic subunit): acts upstream of or within, ISO
- Wrn (WRN RecQ like helicase): acts upstream of or within, ISO

Genes annotated directly: involved in, IEA; ISO (4):
Atr, Romo1, Tert, Wnt16

Identifier: GO:0090399
Parent terms: is a cell cycle process
